zag-1 (Zinc finger E-box-binding homeobox protein zag-1)
Caenorhabditis elegans, GTRD 18.06

Method: at least one ChIP-seq meta-cluster of the factor in the promoter, -1000 to +100 bp from the transcription start site

Bound genes (1446):
snap-1, T23G4.2, azin-1, ctf-4, unc-104, mir-8209, his-24, vps-25, H32C10.95, C06A1.9, ftt-2, rsp-1, eif-3.E, T25C12.10, 21ur-4913, F53G12.16, F13D11.9, T23F6.3, B0379.6, K10C3.9, 21ur-6510, C09H10.11, Y71G12B.30, vhp-1, F01E11.12,
prp-19, K08F4.14, his-61, cebp-2, ruvb-2, F54E7.11, rps-28, K02B9.9, glr-6, F32D8.13, tns-1, C09H10.13, hat-1, lgg-1, sgt-1, myrf-2, rpl-35, 21ur-3987, acs-4, C35E7.t1, F53G12.12, F25D1.11, F26F2.7, tag-294, B0393.12,
drr-2, C18B12.9, bop-1, F09C3.8, Y50D4C.9, klp-13, kin-1, cfim-1, C24G6.10, W04D2.14, F52D10.7, tmed-10, mfsd-13.1, F25B4.4, Y22F5A.11, C08B11.13, sls-2.2, pde-2, 21ur-863, rab-7, cert-1, Y22D7AL.10, M117.12, C17C3.22, Y50D4C.10,
hsr-9, C17H12.2, K09E9.9, pqn-70, Y110A7A.24, atp-3, spds-1, F38E11.9, C34E10.10, 21ur-13550, urm-1, F56C9.10, eif-3.C, F15B9.t1, F09D5.3, 21ur-7955, nra-2, dpm-3, Y75B8A.23, mir-354, mans-3, ubql-1, dnsn-1, F48G7.4, F43E12.2,
R05H5.3, F09D5.6, Y39B6A.43, mir-353, F15G9.5, fkh-7, F40F9.15, rte-1, rgs-1, F22E12.9, T08B2.t1, D1007.22, hpo-9, 21ur-3824, vha-13, unc-108, F13G3.10, C18B2.4, F25E5.1, btf-1, Y38F2AL.12, F09C8.2, F59C6.19, ndrr-2, snrp-3,
slc-36.4, hsp-110, R04E5.7, rpl-6, F35C12.6, C30D11.2, ZK682.9, 21ur-13227, unc-80, sup-6, arrd-19, ugt-50, puf-9, C34F11.16, nhr-1, 21ur-13751, F13D11.19, D2021.5, 21ur-4225, mdt-19, ztf-9, ZK593.14, Y55B1AR.2, rpl-31, C10F3.16,
ztf-3, F42G4.10, F42C5.16, sec-61.B, casy-1, gpc-2, ZK643.5, rpl-5, eelo-2, C06A5.3, T28D6.13, C15F1.15, unc-33, K08E5.10, F57A10.2, gst-27, F15G9.t1, C53C7.t1, unc-76, ain-1, col-71, Y65B4BR.10, sdha-1, D2092.13, srp-7,
Y57G11C.3, mdt-22, sup-5, C44C10.11, C23H4.11, 21ur-12859, rbd-1, F31D4.10, madd-3, larp-5, efl-1, K08E7.11, T14G11.1, C02F5.15, B0511.17, Y58A7A.5, btbd-10, dld-1, ostf-4, linc-81, vha-3, ints-4, 21ur-4042, kbp-4, dlk-1,
anr-38, slrp-1, unc-11, rpl-35A, ZK484.10, K05C4.7, ipla-7, T04C12.27, 21ur-10710, 21ur-592, Y47D3A.1, F07H5.5, C33A12.3, linc-92, H36N01.1, ears-2, F17C11.15, T24B8.12, 21ur-9015, sor-3, T08A9.16, taf-12, linc-78, 21ur-10581, F17E5.4,
C51E3.12, H41C03.3, aps-3, rpl-18A, txdc-9, chd-7, mdl-1, par-5, eif-2Bgamma, drap-1, trap-2, T26G10.1, K02A4.9, R01H5.2, M02F4.t2, F46B6.15, hint-3, 21ur-14516, mir-54, prp-40, K11H12.13, K01A11.8, gob-1, T11F1.10, Y38F2AR.16,
serp-1.1, T28B11.17, T27E9.2, C01C4.5, pdi-6, 21ur-13033, rpr-1, nhr-49, K02F2.5, K01A11.7, Y55F3AR.2, T23F11.10, Y111B2A.34, F28D1.13, F08H9.11, C04E7.t1, Y53F4B.11, mrps-17, rme-4, W03C9.9, T06D8.11, rps-3A, usp-39, Y53F4B.48, smr-1,
ZK20.8, C18E9.5, nmat-2, nhr-48, T01H3.8, F09E5.3, F38G1.t2, F31F7.6, T04C10.8, F57G12.1, C56G2.18, lin-66, C54H2.10, Y95B8A.6, lpd-7, tag-340, W09D6.t2, rpa-2, dnj-13, adm-2, F54D5.22, phm-2, K01G5.10, C24G6.12, ndua-8,
T27D1.4, mrpl-12, F09E5.18, F13D11.17, ife-4, C40H5.13, ZK484.6, C25A1.15, nhl-2, str-12, wwp-1, prp-8, C41C4.14, AH9.7, cogc-3, vps-45, R01H5.t1, act-1, F09A5.11, trap-3, F46G11.19, CD4.13, F32B5.7, T28D6.15, tag-52,
F47F6.13, 21ur-1645, cct-1, C26F1.3, Y43F8C.3, T01B10.10, F09E5.11, grk-1, Y24D9A.9, asna-2, F30F8.5, mec-12, larp-1, H01A20.4, gta-1, epg-7, T05D4.2, col-72, fbxa-153, bet-2, F47G4.13, maph-1.1, 21ur-15210, hsp-3, sld-2,
Y25C1A.8, 21ur-8889, gsa-1, mstr-1, F13C5.1, Y71G12B.37, F31D4.11, D1007.20, slc-25A42, ppk-1, eef-1A.2, trm-1, 21ur-8870, twf-2, Y75B8A.49, dnj-14, clec-57, K09A11.t1, cccp-1, 21ur-9318, C25D7.18, K12H4.5, T28F4.1, Y54G11A.17, sms-2,
C06E7.92, F55C10.8, C16C2.8, jmjd-1.2, mir-56, Y37F4.7, T18H9.9, F32E10.10, C08F8.9, Y74C9A.6, T06E8.4, jun-1, grld-1, F13D11.20, pbrm-1, tsr-2, hif-1, zip-2, chmp-7, ints-2, pir-2, WBGene00017915, sac-2, W02C12.4, rpl-23,
prel-3, gpa-7, T02E9.5, F21F12.2, 21ur-844, smu-1, tub-2, unc-42, C04C11.8, T20G5.16, lin-28, C17G1.9, mrpl-28, 21ur-4553, 21ur-13616, B0041.8, Y71F9AL.21, sbt-1, K02B9.6, T01B10.8, unc-69, gpr-158, mep-1, ins-39, rpl-34,
T06D8.17, tpan-1, C06G1.t1, W01G7.4, F10E9.16, lmp-1, act-2, fau-1, C34C12.2, rpl-28, 21ur-7722, F44E7.4, gtbp-1, F42C5.14, orc-5, 21ur-14492, vha-1, apb-1, K04G7.1, T14F9.t1, hlh-11, nosr-1, R11.t1, rsl-24D1, rpl-3,
F15G9.t2, haf-3, K08F11.7, rpl-38, rpl-13, rps-24, cdc-6, T04C12.24, tag-65, sco-1, R106.8, F59C6.18, F10E9.23, C30C11.14, fipr-17, smy-2, Y105C5A.1272, sup-39, ddo-2, Y111B2A.12, 21ur-15670, F52B5.9, 21ur-8481, 21ur-10547, mel-46,
jtr-1, mgrn-1, F33C8.9, F38A5.2, F17C8.10, lsy-13, M163.19, C40H5.t1, Y39G10AR.11, F54E4.5, citk-2, T23F1.8, otub-1, F54C9.16, nkb-3, eat-16, fbxb-58, C06A1.11, R04D3.t3, dnj-11, Y41D4A.4, popl-1, K01A2.10, F38E9.8, atgp-1,
malt-1, ntl-2.1, R03D7.12, eef-2, cox-6B, egl-21, hmgs-1, E01G4.7, C29E6.11, F47F2.8, pfd-6, W05B2.8, pqn-71, R08D7.8, cox-6C, Y105E8A.1, F16A11.13, 21ur-6864, T28B11.1, LLC1.120, T10B10.4, vps-60, unc-32, hyls-1, F15B9.14,
21ur-14704, unc-16, taf-11.3, F29B9.11, cox-4, ify-1, rocf-1, rpb-11, scc-2, meic-1, met-1, Y37E3.29, mir-55, F26E4.14, nol-10, F52D10.9, sec-3, K09E9.4, K08B12.7, B0350.84, F59A6.11, F31E8.8, C18A11.13, srz-97, mab-10,
DL2.2, F47D12.9, htz-1, Y44A6C.1, rpl-4, F29C4.9, K09E9.8, 21ur-11966, ZK287.11, R06C1.8, rab-14, C05G5.7, C02B10.3, vig-1, 21ur-1261, R11.t2, F54E4.3, F36A2.7, lin-35, R03E9.9, rpl-7A, T23F1.t1, ZK994.t2, rpl-37A, C01G10.7,
npp-3, gfi-3, rsr-1, hrpf-1, C05B10.19, H36N01.4, syx-5, rps-26, M117.11, bag-1, wve-1, 21ur-2361, 21ur-4621, rpn-11, sng-1, Y71G12B.35, nbet-1, Y51H4A.939, gpb-1, 21ur-11187, ufd-3, ekl-4, top-2, K10C3.10, ngat-1,
F27C1.17, ant-1.1, gtsf-1, F55G7.t2, cnt-1, rbr-2, set-16, gex-3, C04A11.t1, T26A8.6, M03C11.3, T23F1.t2, C26F1.13, miz-1, 21ur-7304, ccar-1, B0546.4, 21ur-8961, cmk-1, uggt-1, mrpl-15, num-1, snx-13, C17H12.10, daf-19,
C05G5.8, npp-14, E02D9.1, C17H12.35, C02F12.t1, pdtf-1, F22D3.4, K09F6.10, R05D7.2, ubc-21, srh-89, C17C3.23, fkb-1, crh-2, F56F3.10, pabp-2, bmy-1, lin-23, Y97E10AR.1, sec-22, Y43F8C.22, cyc-2.1, sri-5, mir-124, linc-27,
rpl-41.2, set-26, ppm-1.A, Y15E3A.8, 21ur-6358, Y55F3BR.19, elof-1, mlk-1, fib-1, 21ur-2162, eel-1, knl-2, F33C8.7, C26F1.14, mcrs-1, F09E5.9, T25C12.9, C02C6.7, C34F11.17, R06C1.4, K08F11.6, jkk-1, sls-2.8, 21ur-15099, sqd-1,
unc-26, C33G3.t2, F48A11.4, C56C10.15, F20D12.12, ile-2, sucl-1, 21ur-4352, 21ur-6379, dlc-1, glo-4, W09G10.t1, ppm-1.H, R186.8, abcf-2, R05G6.5, F46G11.t2, Y71F9AM.7, epn-1, F08G2.5, mog-4, sqv-3, ncs-2, 21ur-2237, C17H12.31,
mrpl-55, snt-4, F46F2.12, R12G8.1, cec-5, lin-14, din-1, hmg-1.2, dhhc-14, gpa-9, lpd-2, egl-4, rab-18, lin-46, mtm-3, F27C1.2, nuo-1, Y59E9AL.36, pdhk-2, osgn-1, Y55F3BR.15, 21ur-97, nhr-47, mrpl-49, ppm-2,
K11H12.12, cbp-1, gmps-1, aka-1, madf-8, rpl-7, set-4, Y38F2AR.14, clu-1, F31F7.5, ZK287.7, F44E7.17, cebp-1, 21ur-3838, czw-1, fust-1, C46C2.12, F46G11.11, F02E9.5, kars-1, sym-3, imb-3, atf-6, R13A5.16, W04D2.7,
F47G6.t1, 21ur-1581, T28B8.1, ran-4, C26C6.14, F54D5.18, W06H8.5, chaf-2, tbc-14, R04E5.8, F52H2.10, rpl-15, crt-1, F22F7.7, M04B2.12, 21ur-3500, wshc-2, F33H2.3, dnj-28, lin-7, 21ur-178, T19C3.11, mrp-2, ubc-6, K11D2.4,
T24H10.11, K02A4.t1, ergi-3, Y82E9BR.27, ZK994.7, Y49F6B.2, his-37, VF15C11L.2, Y94H6A.3, ash-2, D2021.6, pigm-1, ndk-1, rps-20, 21ur-11631, F54D10.5, C03A3.2, F37F2.4, C04A2.11, swsn-7, C07H6.2, tlk-1, 21ur-13155, F33A8.11, Y17G7B.18,
R04E5.9, otub-2, T28B11.14, rpsa-1, daf-16, npp-19, C27C12.4, cgh-1, madf-11, C06A6.14, C46C2.2, ifet-1, ZC190.14, nhr-40, F54C9.14, nspc-17, C06A6.2, Y59A8B.24, vha-12, 21ur-14312, snt-3, nep-26, T19E7.22, Y39A1A.21, swsn-3,
T28C12.12, sec-61.G, 21ur-5629, nhr-142, rsp-6, mak-1, F54E7.10, tmem-107, C34B7.1, tos-1, pqn-51, F45E4.15, mars-1, ZK899.9, snrp-40.1, clp-4, T23G4.127, ptrn-1, simr-1, C27F2.9, C02B10.72, smgl-2, Y34D9A.8, K08E7.12, K02A11.9,
tif-1A, icd-1, C51F7.3, cdk-9, F30H5.4, rab-11.1, T19B4.8, W02C12.2, vha-15, cts-1, C04E7.7, W02B3.3, hxk-2, metl-1, C30E1.9, rab-5, dad-1, DL2.1, kat-1, sls-2.1, jnk-1, cel-1, tim-1, R10E11.10, epc-1,
F32B4.5, cox-5A, F26F4.14, cap-2, F13E9.11, C34C12.8, ubq-2, egg-5, F02D10.t2, Y105C5A.1268, T04C10.7, W06H8.15, 21ur-14806, sym-4, R07E4.7, sax-7, F59C6.15, cnk-1, mif-3, F46G11.14, rpl-39, ZK899.t1, Y37E11AM.2, C51F7.4, egl-30,
maco-1, aha-1, eef-1G, T14F9.13, phb-2, lin-13, let-7, syf-2, F58G1.11, C52E4.14, F53F10.7, zfp-1, W09D6.t1, Y44A6C.4, 21ur-12119, klp-11, C02F4.10, C17H12.32, R03D7.14, rps-12, aipl-1, acy-1, Y39E4B.6, R11.t3, 21ur-10890,
F55F3.9, stau-1, W04C9.2, F44E5.14, B0478.25, R05F9.14, W04B5.3, R04D3.t2, F38H4.15, R01B10.7, dpsm-1, rps-4, F35F10.1, T26E3.13, T24B8.7, T10B5.4, B0523.6, unc-1, 21ur-10433, unc-14, rbg-3, T13H2.9, C24H12.4, Y53F4B.47, mak-2,
C07A9.9, mir-8186.2, F13D11.13, 21ur-6886, imb-1, R151.11, F18C5.14, Y46G5A.18, ZK484.9, nduf-2.2, C33A11.2, rpl-9, W06H8.16, vps-37, R09G11.3, noca-2, ZK593.13, 21ur-15445, F02D10.11, cpt-2, xbx-6, mrpl-23, cct-8, ubc-25, C16C8.18,
mrps-7, 21ur-62, T22A3.t1, Y87G2A.1, T10B5.13, his-62, C53C7.t2, T28D6.10, T10B5.3, lin-53, rps-10, apa-2, frg-1, mir-5549, F52D10.12, 21ur-12120, T26H10.5, cpsf-1, 21ur-409, par-2, ZK20.9, hsp-1, acs-19, Y15E3A.13, F28C10.3,
C02B4.13, ric-7, Y37F4.11, 21ur-4138, lsm-7, srh-16, xnd-1, nhr-3, fbxl-2, F32D8.17, R144.16, 21ur-5389, Y18D10A.3, F19C6.11, rfc-4, ipla-2, F09G2.14, rcat-1, lec-1, fbxa-90, Y82E9BR.3, F47B10.11, polh-1, F35D2.16, vps-51,
F54C9.12, B0393.10, vps-32.1, W03C9.5, cept-2, 21ur-6396, nrde-2, unc-50, mrck-1, atp-1, M04B2.11, 21ur-6279, F40F9.14, Y17D7C.3, Y62F5A.12, cab-1, F35C12.5, ZK783.t1, hsp-60, F02D10.12, 21ur-12875, C05D2.16, dnbp-1, F22E12.10, taf-5,
T04C9.2, snr-4, W03F8.4, C45B11.8, F53C11.5, F46H5.2, D2024.15, rde-2, T23F1.9, eef-1A.1, F35A5.8, H01A20.3, WBGene00195249, W04C9.4, rbc-2, C04D8.4, K07D4.2, T24B8.22, nipi-3, F55G7.6, mec-9, T05A10.8, gldi-8, 21ur-6721, mut-15,
C52E4.8, F22F1.3, unc-18, T19B4.9, C10F3.15, myrf-1, K08E7.t1, mrps-28, Y48G8AL.17, K10D2.5, pghm-1, ric-3, T22A3.11, C37A2.8, ben-1, dnj-19, xnp-1, rgef-1, F13D11.12, F13D12.11, 21ur-6715, F29G9.12, clpp-1, unc-36, B0365.10,
ZC506.1, jhdm-1, M02F4.t1, crh-1, Y38F2AL.8, seip-1, unc-115, F08G2.13, dnj-9, fbxb-85, vha-16, hrpk-1, ska-3, 21ur-9319, rab-3, syd-2, let-607, F46B6.2, rfp-1, rps-21, cdc-48.1, tbc-18, mnk-1, wip-1, W04B5.5,
K02F2.11, Y71G12B.44, hsp-90, K11H12.8, K08B12.6, ttc-7, M106.6, C26C6.13, Y82E9BR.t1, F55A11.1, Y77E11A.7, F31E8.14, glit-1, T25C12.7, K08F4.3, cyb-1, usp-4, ogt-1, Y48G8AL.18, ubxn-2, C36E8.11, supr-1, F52H2.t2, iff-2, acin-1,
R06C1.10, 21ur-3995, F53C3.6, F56A8.10, F57G12.6, srpa-68, C27H6.12, ZK682.10, glt-3, C34B4.2, Y43B11AR.7, knl-3, farl-11, Y39A1A.28, cnb-1, 21ur-15640, 21ur-5024, nac-3, ech-2, Y54G2A.68, mtcu-2, tre-1, ceh-38, immt-1, enee-1,
pde-6, F59F5.9, C26E6.16, srpr-2.2, lntl-1, 21ur-12279, T28B11.18, T01C8.9, apt-9, rps-17, mrps-21, C25D7.17, C45B11.9, 21ur-10291, F57B10.17, W08E12.7, tasp-1, 21ur-10205, cdk-7, ahsa-1, W06A7.12, Y82E9BR.30, kin-29, F08B6.6, pola-1,
rpn-3, sir-2.2, ddp-1, linc-91, C14F5.11, unc-37, npr-23, C05B5.13, npp-8, lin-59, M60.6, idhb-1, agt-2, eat-6, ccz-1, col-38, F29A7.4, F25E5.8, Y38A10A.10, uncp-18, pde-4, bath-42, Y54G11A.2, spc-1, K09E9.10,
Y41C4A.24, F46G11.t1, Y39A1A.22, hex-3, nduc-2, snr-1, sta-1, emb-1, lin-25, R04A9.t1, scpr-1, C27D6.14, F26A3.4, 21ur-4318, F19C6.2, Y48A6B.3, rpl-11.2, F08G12.3, C33A12.4, vdac-1, vps-72, ecps-1, F19D8.9, C14F11.14, pinn-1,
rpl-23A.2, F16B12.6, Y41D4B.4, hut-1, F56F10.2, T04C12.18, B0041.9, W06B11.7, F17E5.2, rbf-1, 21ur-7330, rpl-14, T10B10.11, mig-5, F39B2.14, R186.3, brc-1, C18B12.4, F44E7.9, ubc-22, lin-54, 21ur-8835, ahcy-1, 21ur-10927, atad-3,
W06A7.8, vpr-1, hrg-1, gsr-1, spr-1, Y38A10A.8, 21ur-11780, F32B4.12, cox-5B, dap-1, zipt-9, acs-2, vha-8, 21ur-8662, Y49E10.34, asg-2, 21ur-10079, F36H1.13, C09E7.7, H14E04.2, F37F2.2, asb-2, F58B3.6, 21ur-4615, C29E6.13,
B0350.80, C14A11.9, pcaf-1, mir-90, F54D8.7, C33G3.12, F43C9.5, attf-2, ubc-3, linc-118, Y24D9A.10, mdf-1, F26E4.16, C47E8.4, cct-7, H21P03.7, pdi-3, 21ur-12499, W04C9.6, 21ur-12138, lin-40, rpl-22, dcp-66, unc-25, 21ur-14027,
hlh-30, C02F4.11, clsp-1, rps-15A, scpl-3, cua-1, set-21, arrd-21, T20D4.13, gmeb-1, F54D5.9, F15G9.8, dpy-23, ttll-4, pak-2, Y73B6BL.29, F09G2.2, K02A4.4, Y71H2AM.20, rpl-24, B0491.6, F29G9.11, upp-1, plrg-1, C04A2.t1,
linc-108, pqbp-1.2, cox-6A, C34G6.13, sls-2.4, Y59A8B.37, wapl-1, Y53F4B.9, R03E9.10, T08B2.13, 21ur-1867, rad-51, rps-19, dnc-1, 21ur-944, F37A8.5, K09F6.13, Y38F2AL.10, lig-4, atx-2, gpap-1, 21ur-14662, T05A8.9, Y87G2A.18, swp-1,
F22D3.7, K02F2.8, T13C5.6, rpl-36A, W03G11.t1, F54F2.13, akap-1, rme-1, ZK970.11, F13C5.2, B0034.8, ciao-1, eif-3.B, tsp-21, spat-3, W05H12.1, anr-43, rpl-12, mex-1, akap-17A, Y41D4A.6, rsp-2, F43C9.9, Y18D10A.4, atp-2,
zfp-3, 21ur-3019, VF15C11L.1, F35B12.15, F10G8.11, T01B10.9, 21ur-7899, F22B3.16, T27A8.8, ztf-7, mir-53, ZK899.10, ntl-11, T14B1.1, Y17G9B.5, C26C6.12, pqn-39, szy-20, C27C12.1, rpl-17, F54C9.17, mir-1831, linc-7, F38E11.10, lin-9,
icd-2, cls-3, Y43F8B.2, unc-85, bud-31, linc-73, timm-23, rps-23, C33C12.1, clec-104, R151.12, F58A3.6, 21ur-12242, F56F3.11, tbb-2, F36A2.9, cla-1, ZK643.2, cmtr-1, Y37E3.20, rps-15
